# fatty acid catabolic process

Organism: Arabidopsis thaliana
Source: Gene Ontology annotations
Aspect: biological process
Evidence codes: IBA biological aspect of ancestor; IEA electronic annotation; IMP mutant phenotype; TAS traceable author statement

The chemical reactions and pathways resulting in the breakdown of a fatty acid, any of the aliphatic monocarboxylic acids that can be liberated by hydrolysis from naturally occurring fats and oils. Fatty acids are predominantly straight-chain acids of 4 to 24 carbon atoms, which may be saturated or unsaturated; branched fatty acids and hydroxy fatty acids also occur, and very long chain acids of over 30 carbons are found in waxes.

Genes annotated directly (9):
- AT1G01710 (acyl-CoA thioesterase II): involved in, IBA
- AT1G36580 (uncharacterized protein): involved in, IEA
- AT2G07640 (NAD(P)-binding Rossmann-fold superfamily protein): involved in, IEA
- AT4G00520 (Acyl-CoA thioesterase family protein): involved in, IBA
- DCI1 (delta(3,5),delta(2,4)-dienoyl-CoA isomerase 1): acts upstream of or within, TAS PMID:16040662
- ECI1 (delta(3), delta(2)-enoyl CoA isomerase 1): acts upstream of or within, IMP PMID:18657232 | involved in, IEA
- HCD1 (3-hydroxyacyl-CoA dehydratase 1): acts upstream of or within, IMP PMID:18657232 | involved in, IEA
- IBR10 (indole-3-butyric acid response 10): acts upstream of or within, IMP PMID:18657232 | involved in, IEA
- SDRB (short-chain dehydrogenase-reductase B): involved in, IEA

Further genes annotated to more specific terms (32):
- ABCD1 (peroxisomal ABC transporter 1)
- ACX1 (acyl-CoA oxidase 1)
- ACX2 (acyl-CoA oxidase 2)
- ACX3 (acyl-CoA oxidase 3)
- ACX4 (acyl-CoA oxidase 4)
- ACX5 (acyl-CoA oxidase 5)
- ACX6 (acyl-CoA oxidase 6)
- AIM1 (Enoyl-CoA hydratase/isomerase family)
- AT3G06690 (putative acyl-coenzyme A oxidase)
- AT4G16800 (ATP-dependent caseinolytic (Clp) protease/crotonase family protein)
- AT5G17380 (Thiamine pyrophosphate dependent pyruvate decarboxylase family protein)
- CHY1 (beta-hydroxyisobutyryl-CoA hydrolase 1)
- DOX1 (Peroxidase superfamily protein)
- ECH2 (enoyl-CoA hydratase 2)
- ECHIA (enoyl-CoA hydratase/isomerase A)
- ETFALPHA (electron transfer flavoprotein alpha)
- ETFBETA (electron transfer flavoprotein beta)
- IBR3 (acyl-CoA dehydrogenase-like protein)
- KAT5 (peroxisomal 3-keto-acyl-CoA thiolase 2)
- MFP2 (multifunctional protein 2)
- PEX1 (peroxisome 1)
- PEX10 (peroxin 10)
- PEX12 (peroxin-12)
- PEX13 (peroxin 13)
- PEX4 (peroxin4)
- PEX6 (peroxin 6)
- PKT3 (peroxisomal 3-ketoacyl-CoA thiolase 3)
- PKT4 (peroxisomal 3-ketoacyl-CoA thiolase 4)
- PNC1 (peroxisomal adenine nucleotide carrier 1)
- PNC2 (peroxisomal adenine nucleotide carrier 2)
- SCP2 (sterol carrier protein 2)
- TED3 (Pex2/Pex12 N-terminal domain-containing protein / zinc finger (C3HC4-type RING finger) family protein)

Identifier: GO:0009062
Synonyms: fatty acid breakdown; fatty acid catabolism; fatty acid degradation
Parent terms: is a fatty acid metabolic process; is a lipid catabolic process; is a monocarboxylic acid catabolic process
Child terms with annotated genes: fatty acid alpha-oxidation (2); fatty acid beta-oxidation (34); very long-chain fatty acid catabolic process (1)
